regulation of axon guidance (GO:1902667)
Caenorhabditis elegans, WormEnrichr library GO Biological Process 2018

Set type: genes annotated to a Gene Ontology biological process

Genes (26):
vab-1, pmk-3, hst-2, ncx-9, let-756, ebax-1, hlh-3, plx-2, unc-40, slt-1, crml-1, ttx-3, cebp-1, efn-4, sax-3, mab-20, plx-1, mnm-2, rpm-1, lad-2, clec-38, unc-6, sup-17, mak-2, dlk-1,
mig-32
